# flt1

Organism: Homo sapiens
Source: Harmonizome dataset GeneRIF Biological Term Annotations
Set type: biological term
Association: gene-biological term associations from literature-supported statements describing functions of genes
Measurement: association by literature curation

fms-related tyrosine kinase 1. This gene encodes a member of the vascular endothelial growth factor receptor (VEGFR) family. VEGFR family members are receptor tyrosine kinases (RTKs) which contain an extracellular ligand-binding region with seven immunoglobulin (Ig)-like domains, a transmembrane segment, and a tyrosine kinase (TK) domain within the cytoplasmic domain. This protein binds to VEGFR-A, VEGFR-B and placental growth factor and plays an important role in angiogenesis and vasculogenesis. Expression of this receptor is found in vascular endothelial cells, placental trophoblast cells and peripheral blood monocytes. Multiple transcript variants encoding different isoforms have been found for this gene. Isoforms include a full-length transmembrane receptor isoform and shortened, soluble isoforms. The soluble isoforms are associated with the onset of pre-eclampsia.[provided by RefSeq, May 2009] (NCBI Entrez Gene Database, 2321)

Genes (30):
- ERCC1 (ERCC excision repair 1, endonuclease non-catalytic subunit)
- CXCR4 (C-X-C motif chemokine receptor 4)
- EPAS1 (endothelial PAS domain protein 1)
- JMJD6 (jumonji domain containing 6, arginine demethylase and lysine hydroxylase)
- MAML2 (mastermind like transcriptional coactivator 2)
- CD40 (CD40 molecule)
- TGFB1 (transforming growth factor beta 1)
- NFKB1 (nuclear factor kappa B subunit 1)
- MAPK14 (mitogen-activated protein kinase 14)
- SKAP1 (src kinase associated phosphoprotein 1)
- NME4 (NME/NM23 nucleoside diphosphate kinase 4)
- SYK (spleen associated tyrosine kinase)
- CBL (Cbl proto-oncogene)
- KDR (kinase insert domain receptor)
- BIRC2 (baculoviral IAP repeat containing 2)
- ID1 (inhibitor of DNA binding 1)
- PIGF (phosphatidylinositol glycan anchor biosynthesis class F)
- VEGFA (vascular endothelial growth factor A)
- AGT (angiotensinogen)
- ILK (integrin linked kinase)
- PGF (placental growth factor)
- TP53 (tumor protein p53)
- NRP1 (neuropilin 1)
- ITGB3 (integrin subunit beta 3)
- MIR200A (microRNA 200a)
- ARRDC3 (arrestin domain containing 3)
- GADD45A (growth arrest and DNA damage inducible alpha)
- FLT1 (fms related receptor tyrosine kinase 1)
- PCNA (proliferating cell nuclear antigen)
- ENG (endoglin)
